Organism: Homo sapiens
Source: ChEA3 tissue library, muscle
Content: genes co-expressed with the factor in samples of this tissue

Co-expressed genes (300):
SP8, NOVA2, GSG1L, STUM, POU3F3, SKOR2, AC004945.1, FOXB2, RP11-390P2.2, AHNAK2, NPTX1, HS3ST4, FEZF2, CHCHD4P5, RP11-768G7.1, TLN1, POU3F2, RP11-98E6.1, RPL7L1P9, KCNMA1, FLNA, RP11-462D18.2, XYLT2, SLC26A1, CTBP2P8,
GAPDHP55, AC007312.3, PRICKLE2, GOLGA3, NKX2-3, ANKRD30BL, MYLK, GALNT6, NT5DC3, SNRPCP4, MAB21L2, RP11-395C17.1, MEIS1, NBEA, RP11-420B22.2, MYH11, RP11-231N9.1, CSPG4, DNM1P47, RP11-299A16.1, RP11-452D2.2, TACR2, UBE2CP3, DYNC1H1, LHCGR,
DOCK5, GTF2A1L, RP11-598O12.1, CTB-133G6.1, RP11-90O23.1, PLEC, SUCNR1, ATP6V0E1P1, RP11-152F13.13, AHNAK, DIP2C-AS1, RNF213, SLFNL1, XYLT1, RBFOX3, SEZ6, DCDC2B, LRBA, MTCYBP21, NBAS, RP11-293A21.2, FOXP2, BMP3, AC010886.2, RP11-346E8.1,
RP11-235P11.1, REPS2, LPP, CDHR3, AC007279.2, RP11-317B17.4, PDE5A, PDZRN4, UBXN10, CTD-2566J3.2, GLP2R, GPR17, EPHA6, NOTCH2NLA, QRFP, ITPR2, AC019070.1, STARD9, RP11-114M1.3, U51561.1, JCAD, MTCL1, RP11-467J12.3, STON1, SLC25A39P1,
ZNF460, CDY4P, IFNA1, KLHL36, STON1-GTF2A1L, LIPI, TNS1, AC096921.2, CSPG4P11, INVS, NF1, CRYBG3, ERLN, C3orf70, RP11-384A12.1, CTD-2375G15.1, TIMM9P1, CCT4P2, RBM17P2, RP11-491H9.3, ANKRD36C, RP11-174F8.1, ACTG2, RTEL1P1, RP11-767L7.2,
GS1-124K5.10, CHCHD3P2, RP11-331F4.4, RP11-451H23.1, FAT4, ATM, RP3-522J7.5, SLC9A7, CEP295NL, TRHDE, INSYN2A, AKAP11, INPP4A, NOTCH2, PLXNB3, ABCA1, GNRHR, CSRP1, ITPR1, TRIM2, RP11-541M12.3, CDC42BPA, PKD1, GDAP2, PCSK7,
PTK2, MANBA, MON2, RP11-379I19.2, RPS20P15, RP11-216M21.1, GUSBP9, DNM1P51, RP11-402L5.2, GRIK3, CUL9, ZNF451, PLA2G2F, HLA-DPB2, FP325331.1, SHANK2, PDE3A, RP11-176H8.1, PRIMA1, RP11-532F6.2, RP11-486G15.1, IFNE, GTF3AP1, RP11-73E6.2, ENPP7P12,
NUTF2P5, AC006195.2, IGF2R, PGM5, NACC2, TVP23CP1, ELOBP3, MRPL57P8, EFCAB13, USP34, SMTN, RP11-231C14.5, ZNF805, DMXL1, ZNF33BP1, CLTC, ANKRD36, DENND4C, AC159540.14, PDE3B, NDE1, TMPRSS11CP, HHIPL1, POU5F1P5, RP11-436M15.1,
KLHL11, JMY, TACC1, EGLN3P1, TPSG1, AC005105.2, PTEN, SENP5, LRP5, SHC3, RTEL1-TNFRSF6B, RP11-208G20.3, CTD-2269E23.3, RBMX2P1, H4C2, NRP2, PRKCB, POMK, VDAC2P1, RP11-42L13.2, POLHP1, CDK13, RP11-822E23.6, RP11-666F17.2, FNBP1,
CTD-2110K23.1, SLC35E2A, SNTB2, DYNC2H1, CC2D2A, RP11-17P16.2, PSD, BIRC6, ANKFY1, RP11-98J23.1, CHRM3, RP11-809N8.6, TMOD2, SPATA12, RP11-478C1.8, RP11-780M14.1, RP11-351O1.4, RP11-22B10.3, H2BC10, NTSR1, RP11-474D14.2, AC127070.1, ATG7, PSMD10P1, RP11-506H20.2,
SNX25, SHOC1, RP11-295B17.6, ZNF417, ARFGEF2, ATL3, DMXL2, AC104058.1, TMPRSS11D, LRP1, PHC3, NTN3, CTB-78O21.1, RP11-301A5.2, COX6CP15, RP11-475E11.2, BTC, DNAJC13, OSTCP8, RPL23AP36, CNGA3, THADA, RP11-320P11.1, RP11-292B8.2, RP11-23J18.1,
ATP2B4, MKLN1, AC063976.7, SLC4A7, CDS2, RP11-406H23.5, NBEAL1, RXFP4, RP11-861L17.2, SPG11, TMTC2, PATE3, RP11-10L12.2, FOXK1, VPS13B, FAXC, DDX6, LAMC2, FLNB, SEMA3A, RPL31P58, RP11-307I2.1, RP11-674I16.1, ZNF75D, MTMR4

Transcription factor: ZFHX3 (zinc finger homeobox 3)
